Kidney epithelial cell
Homo sapiens, miEAA, Published cell specific mature

microRNAs (5):
- hsa-miR-10a-5p
- hsa-miR-10b-5p
- hsa-miR-1908-3p
- hsa-miR-4523
- hsa-miR-4741
